TNFSF18 (Homo sapiens): relations recorded in MSigDB transcription factor motif sets

TNFSF18 has its expression controlled by HMGA1; HOXA4; REL; RELA; STAT3.